corticotropin-releasing hormone signaling pathway
Rattus norvegicus, Rat Genome Database Pathway Ontology annotations

Corticotropin-releasing hormone is secreted by the hypothalamus in response to stress or fear and signaling through its receptors stimulates secretion of corticotropic (adrenocorticotropic, ACTH) hormone by the anterior pituitary. ACTH is one of the cleavage products of pro-opiomelanocortin (POMC).

Identifier: PW:0000493
Parent terms: is a peptide and protein hormone signaling pathway
Evidence codes: ISO sequence orthology; TAS traceable author statement

Genes annotated directly (12):
- Crhr1 (corticotropin releasing hormone receptor 1): TAS PMID:12942143; ISO PMID:16484629
- Ucn2 (urocortin 2): ISO PMID:16484629
- Grk3 (G protein-coupled receptor kinase 3): ISO PMID:16484629
- Gnas (GNAS complex locus): ISO PMID:16484629
- Arrb2 (arrestin, beta 2): ISO PMID:16918397
- Crhbp (corticotropin releasing hormone binding protein): ISO PMID:16484629
- Arrb1 (arrestin, beta 1): ISO PMID:16918397
- Ucn (urocortin): ISO PMID:16484629
- Grk6 (G protein-coupled receptor kinase 6): ISO PMID:16484629
- Crh (corticotropin releasing hormone): TAS PMID:12942143; ISO PMID:16484629
- Ucn3 (urocortin 3): ISO PMID:16484629
- Crhr2 (corticotropin releasing hormone receptor 2): TAS PMID:12942143; ISO PMID:16484629
